Curated Gene Ontology annotations of one organism (part 3 of 3)
Evidence codes: IC inferred by curator; IDA direct assay; IEP expression pattern; IMP mutant phenotype; IPI physical interaction; ISA sequence alignment; ISS sequence or structural similarity; TAS traceable author statement

muscle cell development (biological process, GO:0055001)
- ESR1: involved in, IMP (occurs in syrinx organ) PMID:18280473
- ESR2 (ESR2 protein): involved in, IMP (occurs in syrinx organ) PMID:18280473

muscle cell proliferation (biological process, GO:0033002)
- MSTN: involved in, ISS

negative regulation of BMP signaling pathway (biological process, GO:0030514)
- SHH: involved in, ISS

negative regulation of DNA-templated transcription (biological process, GO:0045892)
- SKIL: involved in, ISS

negative regulation of ERK1 and ERK2 cascade (biological process, GO:0070373)
- FLCN: involved in, ISS

negative regulation of NMDA glutamate receptor activity (biological process, GO:1904782)
- DRD1: involved in, IMP (occurs in medium spiny neuron; occurs in basal ganglion) PMID:12853427

negative regulation of Rho protein signal transduction (biological process, GO:0035024)
- FLCN: involved in, ISS

negative regulation of TOR signaling (biological process, GO:0032007)
- FLCN: involved in, ISS

negative regulation of appetite (biological process, GO:0032099)
- LOC100228501 (Glucagon / GIP / secretin / VIP family domain-containing protein): involved in, ISS

negative regulation of cell growth (biological process, GO:0030308)
- TGFB2: involved in, ISS

negative regulation of cell population proliferation (biological process, GO:0008285)
- TGFB2: involved in, ISS
- GSK3B: involved in, IMP (occurs in ventricular zone) PMID:26065821

negative regulation of cell proliferation involved in kidney development (biological process, GO:1901723)
- FLCN: involved in, ISS

negative regulation of chondrocyte proliferation (biological process, GO:1902731)
- BMPR1B: involved in, ISS

negative regulation of epithelial cell proliferation (biological process, GO:0050680)
- TGFB2: involved in, ISS

negative regulation of excitatory postsynaptic potential (biological process, GO:0090394)
- CNR1: involved in, IMP (occurs in area X of basal ganglion; occurs in medium spiny neuron; occurs in postsynapse) PMID:21177997
- GRM5: involved in, IMP (occurs in area X of basal ganglion; occurs in presynapse) PMID:21177997
- GRM1: involved in, IMP (occurs in area X of basal ganglion; occurs in presynapse) PMID:21177997

negative regulation of gene expression (biological process, GO:0010629)
- HGF (Hepatocyte growth factor): involved in, ISS (occurs in skeletal muscle satellite cell); involved in, ISS
- OLFM1: involved in, ISS

negative regulation of glutamate secretion, neurotransmission (biological process, GO:1903295)
- CNR1: involved in, IMP (occurs in telencephalic song nucleus HVC; occurs in nidopallium) PMID:21177997

negative regulation of macrophage cytokine production (biological process, GO:0010936)
- TGFB2: involved in, ISS

negative regulation of myoblast proliferation (biological process, GO:2000818)
- MSTN: involved in, ISS

negative regulation of neuronal action potential (biological process, GO:1904456)
- DRD2: involved in, IDA (occurs in area X of basal ganglion; occurs in medium spiny neuron; happens during cellular response to dopamine) PMID:12077216

negative regulation of oxidative phosphorylation (biological process, GO:0090324)
- etfrf1: involved in, ISS

negative regulation of phosphatidylinositol 3-kinase/protein kinase B signal transduction (biological process, GO:0051898)
- FLCN: involved in, ISS

negative regulation of protein phosphorylation (biological process, GO:0001933)
- GSK3B: involved in, IMP (has input UniProtKB:H0YRX1; occurs in brain) PMID:26065821

negative regulation of satellite cell differentiation (biological process, GO:1902725)
- MSTN: involved in, ISS
- HGF: involved in, ISS
- GPC1 (Glypican-1): involved in, ISS

negative regulation of skeletal muscle satellite cell proliferation (biological process, GO:1902723)
- MSTN: involved in, ISS
- GPC1: involved in, ISS

negative regulation of synaptic transmission, glutamatergic (biological process, GO:0051967)
- DRD1: involved in, IMP (occurs in medium spiny neuron; occurs in basal ganglion) PMID:12853427

negative regulation of testosterone secretion (biological process, GO:2000844)
- CYP19A1: involved in, IMP PMID:24231681

negative regulation of transcription by RNA polymerase II (biological process, GO:0000122)
- FLCN: involved in, ISS

norepinephrine biosynthetic process (biological process, GO:0042421)
- TH: involved in, TAS PMID:21605658

optic cup formation involved in camera-type eye development (biological process, GO:0003408)
- SHH: involved in, ISS

optic nerve morphogenesis (biological process, GO:0021631)
- SHH: involved in, ISS

photoreceptor cell development (biological process, GO:0042461)
- ARL3: involved in, ISS

positive regulation of DNA-templated transcription (biological process, GO:0045893)
- AHR: involved in, ISS
- ENY2: involved in, ISS
- EGR1: involved in, ISS; involved in, ISA PMID:9501495
- TGFBR1: involved in, ISS

positive regulation of SMAD protein signal transduction (biological process, GO:0060391)
- TGFB2: involved in, ISS

positive regulation of TOR signaling (biological process, GO:0032008)
- LAMTOR2: involved in, ISS
- LAMTOR3: involved in, ISS
- FLCN: involved in, ISS

positive regulation of TORC1 signaling (biological process, GO:1904263)
- LAMTOR2: involved in, ISS
- LAMTOR3: involved in, ISS

positive regulation of adenosine receptor signaling pathway (biological process, GO:0060168)
- DRD1: involved in, IMP (occurs in medium spiny neuron; occurs in basal ganglion) PMID:12853427

positive regulation of alkaline phosphatase activity (biological process, GO:0010694)
- SHH: involved in, ISS

positive regulation of apoptotic process (biological process, GO:0043065)
- FLCN: involved in, ISS

positive regulation of appetite (biological process, GO:0032100)
- 26RFa (26RFa protein): involved in, IDA PMID:21696471

positive regulation of cAMP-dependent protein kinase activity (biological process, GO:2000481)
- DRD1: involved in, IMP (occurs in medium spiny neuron; occurs in basal ganglion) PMID:12853427

positive regulation of cardioblast differentiation (biological process, GO:0051891)
- TGFB2: involved in, ISS

positive regulation of cartilage development (biological process, GO:0061036)
- BMPR1B: involved in, ISS
- BMPR2: involved in, ISS

positive regulation of cell adhesion mediated by integrin (biological process, GO:0033630)
- TGFB2: involved in, ISS

positive regulation of cell migration (biological process, GO:0030335)
- TGFBR2: involved in, ISS

positive regulation of cell population proliferation (biological process, GO:0008284)
- CYP19A1: involved in, IMP (acts on population of neuron; occurs in arcopallium) PMID:9098536
- TGFB2: involved in, ISS
- AKR1D1: involved in, IMP (acts on population of neuron; occurs in arcopallium) PMID:9098536
- SRD5A3: involved in, IMP (acts on population of neuron; occurs in arcopallium) PMID:9098536
- GSK3B: involved in, IMP (occurs in ventricular zone) PMID:26065821

positive regulation of endothelial cell proliferation (biological process, GO:0001938)
- TGFBR1: involved in, ISS

positive regulation of epithelial cell migration (biological process, GO:0010634)
- TGFB2: involved in, ISS

positive regulation of epithelial to mesenchymal transition (biological process, GO:0010718)
- TGFB2: involved in, ISS
- OLFM1: involved in, ISS
- TGFBR2: involved in, ISS

positive regulation of estradiol secretion (biological process, GO:2000866)
- CYP19A1: involved in, IMP PMID:24231681

positive regulation of gene expression (biological process, GO:0010628)
- ACTC1: involved in, ISS (has input UniProtKB:E1C3A6)
- ESR1: involved in, ISS
- SHH: involved in, ISS
- HGF: involved in, ISS (occurs in skeletal muscle satellite cell); involved in, ISS
- OLFM1: involved in, ISS
- TGFBR1: involved in, ISS

positive regulation of heart contraction (biological process, GO:0045823)
- TGFB2: involved in, ISS

positive regulation of integrin biosynthetic process (biological process, GO:0045726)
- TGFB2: acts upstream of, ISS

positive regulation of long-term synaptic depression (biological process, GO:1900454)
- CNR1: involved in, IMP (occurs in area X of basal ganglion) PMID:21177997

positive regulation of neural retina development (biological process, GO:0061075)
- SHH: involved in, ISS

positive regulation of neuron apoptotic process (biological process, GO:0043525)
- TGFB2: involved in, ISS

positive regulation of neuronal action potential (biological process, GO:1904457)
- DRD1: involved in, IDA (occurs in area X of basal ganglion; occurs in medium spiny neuron; happens during cellular response to dopamine) PMID:12077216

positive regulation of osteoblast differentiation (biological process, GO:0045669)
- SHH: involved in, ISS

positive regulation of phosphatidylinositol 3-kinase/protein kinase B signal transduction (biological process, GO:0051897)
- TGFB2: involved in, ISS

positive regulation of protein phosphorylation (biological process, GO:0001934)
- HGF: involved in, ISS (occurs in skeletal muscle satellite cell)

positive regulation of protein secretion (biological process, GO:0050714)
- TGFB2: involved in, ISS

positive regulation of skeletal muscle satellite cell differentiation (biological process, GO:1902726)
- GPC1: involved in, ISS

positive regulation of skeletal muscle satellite cell proliferation (biological process, GO:1902724)
- HGF: involved in, ISS
- GPC1: involved in, ISS

positive regulation of stress-activated MAPK cascade (biological process, GO:0032874)
- TGFB2: involved in, ISS

positive regulation of synaptic plasticity (biological process, GO:0031915)
- CNR1: involved in, IMP (occurs in area X of basal ganglion) PMID:21177997

positive regulation of timing of catagen (biological process, GO:0051795)
- TGFB2: involved in, ISS

positive regulation of transcription by RNA polymerase II (biological process, GO:0045944)
- FoxP2: involved in, IMP (occurs in medium spiny neuron; occurs in area X of basal ganglion; has input UniProtKB:H0Z4W1) PMID:27105823
- EGR1: involved in, ISS; involved in, ISA PMID:9501495
- foxp2: involved in, IMP (occurs in medium spiny neuron; occurs in area X of basal ganglion; has input UniProtKB:H0Z4W1) PMID:27105823

positive regulation of transforming growth factor beta receptor signaling pathway (biological process, GO:0030511)
- FLCN: involved in, ISS

progesterone metabolic process (biological process, GO:0042448)
- Q7T1S9: involved in, IDA (occurs in gonad) PMID:10480985

prolactin secretion (biological process, GO:0070459)
- VIP: involved in, ISS

protein O-linked glycosylation via N-acetylgalactosamine (biological process, GO:0016266)
- GALNT3: involved in, IDA PMID:31932717

protein homotetramerization (biological process, GO:0051289)
- ALDH1A2: involved in, ISS

protein homotrimerization (biological process, GO:0070207)
- Q9IA36: involved in, ISS
- Q9IA33: involved in, ISS

protein insertion into ER membrane (biological process, GO:0045048)
- GET4: involved in, ISS

protein localization to Golgi apparatus (biological process, GO:0034067)
- B5FY69: involved in, ISS

protein sumoylation (biological process, GO:0016925)
- B5FZ54 (Small ubiquitin-related modifier): involved in, ISS

proteoglycan biosynthetic process (biological process, GO:0030166)
- BMPR1B: involved in, ISS
- BMPR2: involved in, ISS

proteolysis (biological process, GO:0006508)
- SVBP: involved in, ISS

putamen development (biological process, GO:0021758)
- FoxP2: involved in, ISS

receptor internalization (biological process, GO:0031623)
- CNR1: involved in, IMP PMID:22568949

regulation of TOR signaling (biological process, GO:0032006)
- FLCN: involved in, ISS

regulation of action potential firing rate (biological process, GO:0099605)
- DRD1: involved in, IMP (occurs in robust nucleus of arcopallium; occurs in pyramidal neuron; part of cellular response to dopamine) PMID:24340033

regulation of alternative mRNA splicing, via spliceosome (biological process, GO:0000381)
- EIF4A3: involved in, ISS

regulation of animal organ morphogenesis (biological process, GO:2000027)
- CYP19A1: involved in, IMP (results in development of syrinx organ) PMID:10480985

regulation of apoptosis involved in tissue homeostasis (biological process, GO:0060785)
- SHH: involved in, ISS

regulation of calcineurin-NFAT signaling cascade (biological process, GO:0070884)
- B5G2R5: involved in, IMP (occurs in fetal cardiomyocyte) PMID:11341768

regulation of cell growth (biological process, GO:0001558)
- LAMTOR2: involved in, ISS

regulation of cell population proliferation (biological process, GO:0042127)
- TGFB2: involved in, ISS

regulation of dendrite extension (biological process, GO:1903859)
- NTRK2: involved in, ISS

regulation of epithelial to mesenchymal transition (biological process, GO:0010717)
- TGFBR1: involved in, ISS

regulation of gene expression (biological process, GO:0010468)
- SHH: involved in, ISS
- TGFBR1: involved in, ISS

regulation of metallopeptidase activity (biological process, GO:1905048)
- SVBP: involved in, ISS

regulation of neural precursor cell proliferation (biological process, GO:2000177)
- SHH: involved in, ISS

regulation of pro-B cell differentiation (biological process, GO:2000973)
- FLCN: involved in, ISS

regulation of protein sumoylation (biological process, GO:0033233)
- EGR1: involved in, ISA PMID:9501495

regulation of synaptic transmission, glutamatergic (biological process, GO:0051966)
- FoxP2: involved in, IMP (occurs in medium spiny neuron; occurs in area X of basal ganglion) PMID:27105823
- foxp2: involved in, IMP (occurs in medium spiny neuron; occurs in area X of basal ganglion) PMID:27105823

regulation of transforming growth factor beta2 production (biological process, GO:0032909)
- TGFB2: involved in, ISS

response to UV-A (biological process, GO:0070141)
- CCND1: involved in, ISS

response to acadesine (biological process, GO:1904101)
- PRKAA1: involved in, ISS

response to antibiotic (biological process, GO:0046677)
- HSP90AA1: involved in, ISS

response to aromatase inhibitor (biological process, GO:0061477)
- CYP19A1: involved in, IDA (occurs in gonad) PMID:10480985

response to auditory stimulus (biological process, GO:0010996)
- CASP3: involved in, IDA (part of habituation; occurs in nidopallium) PMID:17178408
- zenk: involved in, IDA (occurs in neuron; occurs in nidopallium) PMID:20107119; involved in, IDA (occurs in nidopallium; occurs in mesopallium) PMID:25259620
- Egr1: involved in, IDA (occurs in neuron; occurs in nidopallium) PMID:20107119; involved in, IDA (occurs in nidopallium; occurs in mesopallium) PMID:25259620
- Q9W618: involved in, IMP PMID:26048905
- ADRA2A: involved in, IDA (occurs in nidopallium) PMID:26109659; involved in, IMP (occurs in nidopallium; occurs in telencephalic song nucleus HVC) PMID:15342742
- FOS (Protein c-Fos): involved in, IDA (occurs in telencephalic song nucleus HVC; occurs in robust nucleus of arcopallium; occurs in principal sensory nucleus of trigeminal nerve; occurs in interpolar part of spinal trigeminal nucleus) PMID:22875924; involved in, IDA (occurs in ventral tegmental area; occurs in substantia nigra pars compacta; occurs in central gray substance of midbrain) PMID:19686474
- TH: involved in, IDA (occurs in central gray substance of midbrain) PMID:19686474
- Q4JHT7: involved in, IMP (occurs in arcopallium; occurs in nucleus of brain; occurs in telencephalic song nucleus HVC) PMID:25219377
- EGR1: involved in, IDA (occurs in nidopallium; occurs in mesopallium) PMID:25259620

response to cold (biological process, GO:0009409)
- HSPA2 (HSP70 protein): involved in, ISS
- HSPD1 (60 kDa heat shock protein, mitochondrial): involved in, ISS
- HSP90AA1: involved in, ISS

response to dexamethasone (biological process, GO:0071548)
- SLC2A1 (Solute carrier family 2, facilitated glucose transporter member 1): involved in, ISS (occurs in myoblast)

response to estradiol (biological process, GO:0032355)
- Q6B515: involved in, IDA (occurs in nidopallium; occurs in arcopallium; occurs in nucleus of brain; occurs in telencephalic song nucleus HVC) PMID:22952738
- Q4JHT7: involved in, IDA (occurs in nidopallium; occurs in arcopallium; occurs in nucleus of brain; occurs in telencephalic song nucleus HVC) PMID:22952738

response to growth hormone (biological process, GO:0060416)
- AKT1 (RAC-alpha serine/threonine-protein kinase): involved in, ISS
- TH: involved in, ISS (occurs in brain)

response to heat (biological process, GO:0009408)
- HSPA2: involved in, ISS
- NR3C1: involved in, ISS
- HSP90AA1: involved in, ISS

response to insulin (biological process, GO:0032868)
- SLC2A1: involved in, ISS (occurs in myoblast)

response to insulin-like growth factor stimulus (biological process, GO:1990418)
- AKT1: involved in, ISS

response to ionizing radiation (biological process, GO:0010212)
- INIP: involved in, ISS

response to lipopolysaccharide (biological process, GO:0032496)
- GNRH1 (Progonadoliberin-1): involved in, IDA (occurs in neuron; occurs in preoptic area) PMID:22789464
- B5G2T6: involved in, ISS

response to progesterone (biological process, GO:0032570)
- TGFB2: involved in, ISS

response to retinoic acid (biological process, GO:0032526)
- ALDH1A2: involved in, ISS
- SHH: involved in, ISS

response to wounding (biological process, GO:0009611)
- TGFB2: involved in, ISS

response to xenobiotic stimulus (biological process, GO:0009410)
- ARNT: involved in, ISS
- AHR: involved in, ISS

retina homeostasis (biological process, GO:0001895)
- SHH: involved in, ISS

retinal pigment epithelium development (biological process, GO:0003406)
- SHH: involved in, ISS

retinoic acid biosynthetic process (biological process, GO:0002138)
- ALDH1A2: involved in, ISS

retinoic acid metabolic process (biological process, GO:0042573)
- ALDH1A2: involved in, ISS

retrograde transport, endosome to Golgi (biological process, GO:0042147)
- B5FY69: involved in, ISS

ribosomal small subunit biogenesis (biological process, GO:0042274)
- RPS3A: involved in, ISS

salivary gland morphogenesis (biological process, GO:0007435)
- TGFB2: involved in, ISS

sarcomere organization (biological process, GO:0045214)
- ACTN1: involved in, ISS (occurs in skeletal muscle myoblast)

self proteolysis (biological process, GO:0097264)
- SHH: involved in, ISS

signal transduction (biological process, GO:0007165)
- TGFB2: involved in, ISS

signaling (biological process, GO:0023052)
- TGFB2: involved in, ISS

skeletal muscle fiber development (biological process, GO:0048741)
- ACTN1: involved in, ISS (occurs in skeletal muscle myoblast)

skeletal muscle satellite cell migration (biological process, GO:1902766)
- RHOA (Ras homolog family member A): involved in, ISS
- RHOC (Ras homolog family member C): involved in, ISS
- B5G1B5 (Putative RhoA GTPase variant 3): involved in, ISS

small GTPase-mediated signal transduction (biological process, GO:0007264)
- ARL3: involved in, ISS

social behavior (biological process, GO:0035176)
- CYP19A1: involved in, IMP PMID:24231681
- TH: involved in, IDA PMID:21605658
- GSK3B: involved in, IMP PMID:26065821
- DRD1: involved in, IMP (occurs in area X of basal ganglion) PMID:22594943

spinal cord dorsal/ventral patterning (biological process, GO:0021513)
- SHH: involved in, ISS

tail-anchored membrane protein insertion into ER membrane (biological process, GO:0071816)
- GET4: involved in, ISS

testosterone biosynthetic process (biological process, GO:0061370)
- Q7T1S9: involved in, IDA (occurs in gonad) PMID:10480985

tissue development (biological process, GO:0009888)
- CYP19A1: involved in, IMP (occurs in arcopallium; occurs in testis) PMID:8643564
- SHH: involved in, ISS

toxin metabolic process (biological process, GO:0009404)
- B5FY69: involved in, ISS

transcription by RNA polymerase II (biological process, GO:0006366)
- EGR1: involved in, ISA PMID:9501495

transforming growth factor beta receptor signaling pathway (biological process, GO:0007179)
- TGFB2: involved in, ISS
- TGFBR1: involved in, ISS

translational initiation (biological process, GO:0006413)
- EIF3H: involved in, ISS
- EIF3I: involved in, ISS

vitamin K metabolic process (biological process, GO:0042373)
- AIFM2: involved in, ISS

vocal learning (biological process, GO:0042297)
- FoxP2: involved in, IMP (occurs in area X of basal ganglion) PMID:18052609; involved in, IMP (occurs in area X of basal ganglion) PMID:25698728
- foxp2: involved in, IMP (occurs in area X of basal ganglion) PMID:18052609; involved in, IMP (occurs in area X of basal ganglion) PMID:25698728

vocalization behavior (biological process, GO:0071625)
- TH: involved in, IDA PMID:21605658
- GSK3B: involved in, IMP PMID:26065821
- DRD1: involved in, IMP (occurs in area X of basal ganglion) PMID:22594943

wound healing, spreading of cells (biological process, GO:0044319)
- RHOA: involved in, ISS
- RHOC: involved in, ISS
- B5G1B5: involved in, ISS

Organism: Taeniopygia guttata
